Organism: Homo sapiens
Source: Orphanet rare diseases and associated genes

Associated genes (2):
- FLRT1 (fibronectin leucine rich transmembrane protein 1): disease-causing germline mutation(s), PMID:24482476
- KLC2 (kinesin light chain 2): disease-causing germline mutation(s) (gain of function), PMID:26385635

Disease: Spastic paraplegia-optic atrophy-neuropathy syndrome
A rare, complex type of hereditary spastic paraplegia characterized by early-onset progressive spastic paraplegia presenting in infancy, associated with optic atrophy, fixation nystagmus, polyneuropathy occurring in late childhood/early adolescence leading to severe motor disability and progressive joint contractures and scoliosis.
Identifier: ORPHA:320406
Parent terms: is a Spastic paraplegia-optic atrophy-neuropathy and spastic paraplegia-optic atrophy-neuropathy-related disorder
